Organism: Candida albicans SC5314
Source: Gene Ontology annotations
Aspect: biological process
Evidence codes: IBA biological aspect of ancestor; IEA electronic annotation

Genes annotated directly (2):
- RAD14 (Rad14p): acts upstream of or within, IEA | involved in, IBA
- RAD10 (Rad10p): involved in, IBA

Genes annotated directly: acts upstream of or within, IEA (9):
CAALFM_C114050CA, CAALFM_CR04560CA, POL30, RFC1, RFC2, RFC3, RFC4, RFC5, UBC13

Further genes annotated to more specific terms (3):
HYS2 POL3 POL32

GO term: UV-damage excision repair
A DNA repair process that is initiated by an endonuclease that introduces a single-strand incision immediately 5' of a UV-induced damage site. UV-damage excision repair acts on both cyclobutane pyrimidine dimers (CPDs) and pyrimidine-pyrimidone 6-4 photoproducts (6-4PPs).
Identifier: GO:0070914
Synonyms: UV-damaged DNA endonuclease-dependent excision repair; UVDE-dependent excision repair; UVER
Parent terms: is a DNA repair; is a cellular response to UV
Child terms with annotated genes: DNA synthesis involved in UV-damage excision repair (3)
